# ZNF423 (zinc finger protein 423)

Organism: Homo sapiens
Source: TFLink, small-scale evidence

Targets (1):
- BRCA1 (BRCA1 DNA repair associated): inferred by curator [TRRUST]; PMID 23764426, 29087512
